WDR76
Homo sapiens, Enrichr library BioPlex 2017

Set type: proteins that physically interact with the named protein or belong to its complex
Resource: http://bioplex.hms.harvard.edu/

Genes (13):
CAMK2D GAN H3-7 HELLS IKZF1 IMPDH1 LIG3 PARP1 PARP2 SSRP1 SUPT16H XPC ZNRD2
